Organism: Homo sapiens
Source: Enrichr library Rare Diseases AutoRIF ARCHS4 Predictions
Set type: genes associated with a disease
Resource: https://amp.pharm.mssm.edu/geneshot/

Genes (200):
ABAT, ABCB4, ACSM5, ACSS3, ACVRL1, ADAMTS7, ADGRL2, ADGRL4, ADH1A, ADH1B, ADH4, ADH6, AFAP1L1, AFM, AGXT, AKR1C4, ALB, ALDH1L1, ALDH4A1, ALDH6A1, AMBP, ANG, ANGPTL3, AOX1, APBB2,
APLN, APOA5, APOC1, APOC3, APOC4-APOC2, APOH, ARG1, ARHGEF15, BCL6B, BHMT2, C2orf72, C4BPA, C5, C6, C8A, C8B, C9, CD276, CD93, CDH2, CDH5, CDON, CFHR2, CFHR5, CGB3,
CGB8, CLEC14A, CNN3, COL4A1, COL4A2, CPB2, CSH1, CSH2, CSHL1, CTNNB1, CYP19A1, CYP2C8, CYP2C9, CYP2E1, CYP4A11, CYP8B1, DAG1, DCHS1, DLL4, DPYS, EFNB2, EXOC6B, F11, F2, F9,
FADS2, FERMT2, FGA, FGB, FGFBP3, FGFR1, FGG, FGL1, FLT1, FLT4, FTCD, FZD3, FZD4, GASK1B, GATM, GH2, GJA4, GLDC, GLYAT, GPAM, GPM6B, GPR78, GPT2, GYG2, GYS2,
HAO1, HMGCS1, HPR, HPX, HSD17B4, HSD17B6, HSPG2, HYAL2, IGFBP2, IL17RD, ISM2, ITGA7, ITIH1, ITIH3, ITIH4, JAM3, KIF1B, KNG1, LDHD, LIFR, LRP6, LRRN1, LSS, MAP4K4, MAT1A,
MBL2, MCAM, MEGF10, MEGF8, MMP15, MMRN2, MPDZ, MTARC2, MTND4P20, MYH10, NADK2, NES, NID1, NOTCH4, OIT3, ORM1, ORM2, PCDH12, PIPOX, PLEKHG1, PLG, PLGLB2, PLPP3, PLXND1, PON1,
POU3F3, PROC, PRXL2A, PSG1, PSG11, PSG3, PSG9, PTPRB, PTPRG, PTPRM, PXDC1, QKI, RASIP1, RBP4, RCOR2, RGN, SAA4, SALL1, SALL2, SASH1, SDC2, SEC16B, SEMA6A, SEPTIN11, SEPTIN2,
SERPINA4, SERPINC1, SERPINF2, SH3PXD2B, SLC22A1, SLC2A2, SLC38A3, SLCO1B1, SMO, SORBS1, SULT2A1, TEK, TENM3, TIE1, TMEM47, TRIM24, TSPAN18, TTYH1, TTYH3, UGT1A4, UGT2B4, VASH1, VTN, WASF3, WSCD1

Gene list: Patau syndrome
